Organism: Homo sapiens
Source: Enrichr library PFOCR Pathways 2023
Set type: genes read from a pathway figure of a published paper
Resource: https://pfocr.wikipathways.org/

Genes (9):
- BMI1 (BMI1 proto-oncogene, polycomb ring finger)
- EED (embryonic ectoderm development)
- EZH1 (enhancer of zeste 1 polycomb repressive complex 2 subunit)
- EZH2 (enhancer of zeste 2 polycomb repressive complex 2 subunit)
- PRC1 (protein regulator of cytokinesis 1)
- SIRT1 (sirtuin 1)
- SUZ12 (SUZ12 polycomb repressive complex 2 subunit)
- YY1 (YY1 transcription factor)
- YY2 (YY2 transcription factor)

Gene set: PMC4354380 F1
Study: PMC4354380
